# Human papillomavirus 125 putative E7 protein (gene: E7)

Organism: Homo sapiens
Source: Enrichr library Virus-Host PPI P-HIPSTer 2020
Set type: human proteins that interact, or are predicted to interact, with a virus or viral protein
Resource: http://phipster.org/

Genes (10):
- VHL (von Hippel-Lindau tumor suppressor)
- BAG3 (BAG cochaperone 3)
- STAT1 (signal transducer and activator of transcription 1)
- SRC (SRC proto-oncogene, non-receptor tyrosine kinase)
- FN1 (fibronectin 1)
- GRB2 (growth factor receptor bound protein 2)
- VHLL (VHL like)
- STAT3 (signal transducer and activator of transcription 3)
- VARS1 (valyl-tRNA synthetase 1)
- ARHGEF4 (Rho guanine nucleotide exchange factor 4)
